Organism: Homo sapiens
Source: Rat Genome Database disease ontology annotations
Evidence codes: EXP inferred from experiment; IAGP association of genotype and phenotype

Genes annotated directly (1):
- SOX18 (SRY-box transcription factor 18): EXP from CTD; IAGP from ClinVar; IAGP from OMIM; 4 more

Disease: hypotrichosis-lymphedema-telangiectasia syndrome
A syndrome characterized by onset at birth or early childhood of progressive hypotrichosis, lymphedema, and telangiectasia that has material basis in homozygous or compound heterozygous mutation in the SOX18 gene on chromosome 20q13.33.
Identifier: DOID:0111361
Synonyms: HLTS
Parent terms: is a autosomal recessive disease; is a telangiectasis; is a syndrome; is a hypotrichosis; is a lymphedema
Child terms with annotated genes: hypotrichosis-lymphedema-telangiectasia-renal defect syndrome (1)
